# regulation of ARF protein signal transduction

Organism: Xenopus laevis
Source: Gene Ontology annotations
Aspect: biological process
Evidence codes: IEA electronic annotation

Any process that modulates the frequency, rate or extent of ARF protein signal transduction.

Genes annotated directly: acts upstream of or within, IEA (16):
arfgef1.L arfgef1.S arfgef2.L arfgef3.S cyth1.S cyth2.L cyth4.L fbxo8.L fbxo8.S git1.L git1.S git2.L iqsec2.S iqsec3.L iqsec3.S psd.S

Identifier: GO:0032012
Parent terms: is a regulation of small GTPase mediated signal transduction
Regulates: regulates ARF protein signal transduction
